Organism: Escherichia coli K-12
Source: Gene Ontology annotations
Aspect: biological process
Evidence codes: IEA electronic annotation

Genes annotated directly (1):
- tnaA (tryptophanase): involved in, IEA

Further genes annotated to more specific terms (34):
- aroA (3-phosphoshikimate 1-carboxyvinyltransferase)
- pabA (aminodeoxychorismate synthase subunit 2)
- hisB (imidazoleglycerol-phosphate dehydratase/histidinol-phosphatase)
- aroE (shikimate dehydrogenase)
- pheA (fused chorismate mutase/prephenate dehydratase)
- aspC (aspartate aminotransferase)
- pabB (aminodeoxychorismate synthase subunit 1)
- feaB (phenylacetaldehyde dehydrogenase)
- hisA (1-(5-phosphoribosyl)-5-)
- tynA (copper-containing amine oxidase)
- yfcF (glutathione S-transferase YfcF)
- aroH (3-deoxy-7-phosphoheptulonate synthase, Trp-sensitive)
- aroC (chorismate synthase)
- hisG (ATP phosphoribosyltransferase)
- aroG (3-deoxy-7-phosphoheptulonate synthase, Phe-sensitive)
- hisH (imidazole glycerol phosphate synthase subunit HisH)
- hisI (putative bifunctional phosphoribosyl-AMP cyclohydrolase/phosphoribosyl-ATP pyrophosphatase)
- trpD (anthranilate synthase subunit TrpD)
- hisL (his operon leader peptide)
- yibF (glutathione transferase-like protein YibF)
- tyrA (fused chorismate mutase/prephenate dehydrogenase)
- hisC (histidinol-phosphate aminotransferase)
- hisD (histidinal/histidinol dehydrogenase)
- trpA (tryptophan synthase subunit alpha)
- trpB (tryptophan synthase subunit beta)
- aroB (3-dehydroquinate synthase)
- tyrB (tyrosine aminotransferase)
- aroF (3-deoxy-7-phosphoheptulonate synthase, Tyr-sensitive)
- aroL (shikimate kinase 2)
- pabC (aminodeoxychorismate lyase)
- trpC (fused indole-3-glycerol phosphate synthase/phosphoribosylanthranilate isomerase)
- trpE (anthranilate synthase subunit TrpE)
- hisF (imidazole glycerol phosphate synthase subunit HisF)
- ybiB (nonspecific DNA-binding protein YbiB)

GO term: aromatic amino acid metabolic process
The chemical reactions and pathways involving aromatic amino acid family, amino acids with aromatic ring (phenylalanine, tyrosine, tryptophan).
Identifier: GO:0009072
Synonyms: aromatic amino acid family metabolic process; aromatic amino acid family metabolism
Parent terms: is a amino acid metabolic process; is a carboxylic acid metabolic process
Child terms with annotated genes: aromatic amino acid biosynthetic process (30); aromatic amino acid catabolic process (5)
